microRNA set: NONHSAG013175
Species: Homo sapiens
Database: miEAA, NPInter mature

microRNAs (5):
hsa-miR-23a-3p hsa-miR-130a-3p hsa-miR-1224-3p hsa-miR-23c hsa-miR-23b-3p
